Set: PMC1594921__F5
Species: Homo sapiens
Database: Harmonizome dataset PFOCR Pathway Figure Associations 2023
Description: Presymptomatic and symptomatic infections including the inflammatory cytokines TNFA, IFNG, and ILB (Pathway Figure Optical Character Recognition, )
Study: PMC1594921
Link: https://pfocr.wikipathways.org/figures/PMC1594921__F5.html
Set type: pathway

Genes (23):
C2, CASP1, CD14, CD74, CDA, CYBB, FAS, FTH1, HIPK2, HPSE, ICOS, IFITM2, IFNG, IL18, LCP2, PPM1A, PSME2, PTAFR, REL, RELA, TAP2, TLR2, TNF
